shaker
Caenorhabditis elegans, WormBase phenotype annotations

Animals rotate back and forth around their longitudinal axes.

Identifier: WBPhenotype:0000780
Parent terms: is a spastic locomotion

Genes whose perturbation gives this phenotype (1):
- unc-58 (Potassium channel domain-containing protein;Uncoordinated protein 58): (allele) WBPaper00000914; (allele) WBPaper00005927
